Organism: Mus musculus
Source: MSigDB 2026.2.Mm, GO biological process

Members (17):
- Ate1 (arginyltransferase 1)
- Clu (clusterin)
- Hdac6 (histone deacetylase 6)
- Hspa8 (heat shock protein family A (Hsp70) member 8)
- Igtp (interferon gamma induced GTPase)
- Irgm1 (immunity-related GTPase family M member 1)
- Irgm2 (immunity-related GTPase family M member 2)
- Kat5 (K(lysine) acetyltransferase 5)
- Kcmf1 (potassium channel modulatory factor 1)
- Lamp2 (lysosomal-associated membrane protein 2)
- Lypla1 (lysophospholipase 1)
- Nbr1 (NBR1, autophagy cargo receptor)
- Smurf1 (SMAD specific E3 ubiquitin protein ligase 1)
- Sqstm1 (sequestosome 1)
- Ubr4 (ubiquitin protein ligase E3 component n-recognin 4)
- Zdhhc12 (zinc finger, DHHC domain containing 12)
- Zdhhc19 (zinc finger, DHHC domain containing 19)

Gene set: GOBP_PROTEIN_TARGETING_TO_VACUOLE_INVOLVED_IN_AUTOPHAGY
protein targeting to vacuole involved in autophagy
Exact source: GO:0071211
